Compound: PD168603
Species: Homo sapiens
Database: Probes & Drugs

Targets (7):
- BTK (Bruton tyrosine kinase): covalent
- CTSB (cathepsin B): covalent
- JAK3 (Janus kinase 3): covalent
- MAP2K4 (mitogen-activated protein kinase kinase 4): covalent
- MAPK1 (mitogen-activated protein kinase 1): covalent
- MELK (maternal embryonic leucine zipper kinase): covalent
- RPS6KA3 (ribosomal protein S6 kinase A3): covalent
